Relations of Homo sapiens MYO10 in MSigDB transcription factor motif sets, through Pathway Commons

MYO10 has its expression controlled by ETS2; FOXJ1; LEF1; NFE2.